Organism: Homo sapiens
Source: Harmonizome dataset GeneRIF Biological Term Annotations
Set type: biological term
Association: gene-biological term associations from literature-supported statements describing functions of genes
Measurement: association by literature curation

Genes (12):
TP53, HBB, MEFV, REN, CSF2, GGCX, DUSP2, PPARG, TNFRSF1A, ETS1, OCLN, PAX3

Gene list: palindromic
